# pyruvate dehydrogenase complex

Organism: Xenopus laevis
Source: Gene Ontology annotations
Aspect: cellular component
Evidence codes: IEA electronic annotation

A multi-enzyme complex that catalyzes the oxidative decarboxylation of pyruvate to form acetyl-CoA. The complex comprises multiple copies of three enzymes referred to as E1, E2 and E3: pyruvate dehydrogenase (E1, which may be a homodimer or a heterotetramer of two alpha and two beta subunits, depending on species), dihydrolipoamide S-acetyltransferase (E2), and dihydrolipoamide dehydrogenase (E3). Additional proteins may also be present.

Genes annotated directly: part of, IEA (7):
dld.L, dld.S, pdhx.S, pdhb.L, pdhx.L, dlat.L, pdhb.S

Identifier: GO:0045254
Synonyms: pyruvate dehydrogenase complex (lipoamide)
Parent terms: is a alpha-ketoacid dehydrogenase complex; is a acetyltransferase complex
